Organism: Mus musculus
Source: TransmiR v3, ChIP-seq

Level 1: binding at a predicted promoter (12):
- mmu-mir-3473d
- mmu-mir-26b
- mmu-mir-142a
- mmu-mir-12185
- mmu-mir-6236
- mmu-mir-7227
- mmu-mir-8100
- mmu-mir-762
- mmu-mir-6928
- mmu-mir-339
- mmu-mir-12191
- mmu-mir-151

Level 2: binding at a promoter supported by high-throughput data (16):
- mmu-mir-1291
- mmu-mir-146a
- mmu-mir-148b
- mmu-mir-29a
- mmu-mir-29b-1
- mmu-mir-301a
- mmu-mir-3069
- mmu-mir-3101
- mmu-mir-3572
- mmu-mir-5113
- mmu-mir-5621
- mmu-mir-677
- mmu-mir-7020
- mmu-mir-7038
- mmu-mir-709
- mmu-mir-7652

Transcription factor: Paxip1 (PAX interacting (with transcription-activation domain) protein 1)
